GO term: peptidyl-cysteine S-nitrosylation
Species: Bos taurus
Database: Gene Ontology annotations
Description: The covalent addition of a nitric oxide (NO) group to the sulphur (S) atom of a cysteine residue in a protein, to form peptidyl-S-nitrosyl-L-cysteine.
Identifier: GO:0018119
Synonyms: protein S-nitrosylation; S-nitrosylation
Parent terms: is a protein nitrosylation
Child terms with annotated genes: peptidyl-cysteine S-trans-nitrosylation (1)
Aspect: biological process
Evidence codes: ISS sequence or structural similarity

Genes annotated directly (1):
- NOS2 (nitric oxide synthase 2): involved in, ISS

Further genes annotated to more specific terms (1):
GAPDH
